GO term: circadian regulation of gene expression
Species: Bos taurus
Database: Gene Ontology annotations
Description: Any process that modulates the frequency, rate or extent of gene expression such that an expression pattern recurs with a regularity of approximately 24 hours.
Identifier: GO:0032922
Parent terms: is a circadian rhythm; is a regulation of gene expression
Aspect: biological process
Evidence codes: IBA biological aspect of ancestor; IEA electronic annotation; ISS sequence or structural similarity

Genes annotated directly (7):
- BHLHE40 (basic helix-loop-helix family member e40): involved in, ISS; IBA; IEA
- KDM8 (lysine demethylase 8): involved in, IEA; ISS
- NR0B2 (nuclear receptor subfamily 0 group B member 2): involved in, IBA; IEA
- NRIP1 (nuclear receptor interacting protein 1): involved in, IBA; IEA
- PER1 (period circadian regulator 1): involved in, IBA; IEA
- PER2 (period circadian regulator 2): involved in, IBA
- PPP1CB (protein phosphatase 1 catalytic subunit beta): involved in, ISS; IBA

Genes annotated directly: involved in, IEA (21):
MYCBP2, SIRT1, CIART, NPAS2, CRY1, HDAC3, KMT2A, PML, CRY2, KDM2A, NGFR, NOCT, CLOCK, RAI1, TOP1, NAMPT, GFPT1, OGT, NCOA2, BMAL1, BHLHE41

Genes annotated directly: involved in, ISS; IEA (5):
ID2, PPP1CA, HDAC1, CAVIN3, LGR4

Genes annotated directly: involved in, ISS (10):
ATF4, CARTPT, CSNK1D, EGR1, NR1D1, NUDT12, PPARGC1A, PPP1CC, PRMT5, USP2
